ZNF778 (zinc finger protein 778)
Homo sapiens, ChEA3 tissue library, muscle

Content: genes co-expressed with the factor in samples of this tissue

Co-expressed genes (300):
RCL1, TIMM23B, ADAM20P1, HAPSTR1, ZRANB1, PARGP1, HEATR4, NFATC3, ARK2N, NUDT3, FTCDNL1, B3GALT1, ZFAT, ZC3H10, PARG, PPP2R2D, CAPN3, AGAP5, BP-2189O9.2, LIMD1, RP11-252A24.2, ZNF839, KCNJ13, SPAAR, CARD14,
RP11-141C7.2, TANGO6, AC005176.2, EIF4ENIF1, SLC71A3P, SUGT1, VXN, DNAJB13, PINK1, BMS1, GHRL, HMGN2P35, RCC1L, SIGLEC11, ZP3RP, RP11-100G15.12, ATP13A5, SIGLEC16, TPTEP1, RP13-33H18.1, GAN, SETMAR, TRIM72, SDHAP1, CASP8AP2,
CCDC200, RP11-574E24.3, PPP1R2, LINC00674, TBC1D14, ACKR5, BP-2171C21.2, BMS1P2, MRPS6P2, SCIMP, GTF2IP12, HOXA6, NYAP2, ACOT6, LRRC77P, PRSS51, GPR79P, RP11-613H2.1, POLDIP2, OR5BK1P, DET1, HCG27, RP11-84A14.6, RP11-407P15.1, PKD1L3,
JRK, RP11-6L6.2, RP11-885B4.2, KPNA6, KIAA0040, POLR1HASP, ANKRD20A17P, USP31, ARIH2, AC007283.4, ZPR1P1, RP4-803A2.2, RP11-486O13.5, PZP2P, RP11-206L10.8, MGAM2, AC093642.5, MALRD1, IL2RA, RP11-368J21.3, CEP164P1, RP11-236F9.2, SRD5A2, PRR34, AC002429.5,
HNRNPA1P76, MRLN, KRT18P12, RP11-815J4.6, MKRN3, TIRAP, KIZ, CTC-250P20.2, AP002884.2, CCDC196, RP11-177B4.1, RP11-74M13.5, LINC00431, SLC24A4, ZNF969P, CC2D2B, GUCY2C, RHEX, TRPV6, OR8T1P, TAS2R12P, OR5BT1P, CTC-479C5.6, SNX18P2, MT1X,
SPINK7, HMGN2P20, IQCH, SIGLEC6, TRMT44, NBPF5P, CCDC197, SPTLC1P1, AC130709.1, RAB28P5, RP11-505K9.4, CCDC180, MUC22, DRC11L, RP11-23J9.7, PTCHD3P1, BPIFB9P, ALPI, RSU1P3, RP11-131M6.1, CCDC150P1, AC129778.2, ALPP, AC131097.4, HMGN2P27,
RP11-213G2.1, RNASE7, ANKRD62P1, OR2C3, HSFY2, RP11-506K19.1, RP11-466P24.5, ZC3H6, FRG2KP, GANC, PDZK1P1, YTHDF3, ZNF518A, TDH, CTB-167G5.6, SYNM, AMOTL1, CYP4A26P, RP11-15B24.3, RP11-433C9.3, C3orf85, RP11-741G21.1, SASH3, MRPL46, C20orf204,
GRIFIN, AC004381.8, PGA4, VMA12, RP11-343C2.9, SNX18P26, ENPP7P4, MRPL35P3, ZNF345, RP11-73B2.6, AC003958.1, KRT41P, SIGLEC22P, RP11-17M15.2, FCGR1A, CD99P1, SEPTIN7P6, UOX, RP11-440I14.4, ANTXRLP1, RP11-294C11.9, ACR, RP11-553K23.2, SAA2-SAA4, LMAN1L,
TMEM247, DPPA2P4, CTD-2285G11.1, RNASE2, SPDYE18, CEACAM20, GJB4, FAM187B2P, ANTXRL, HMGN2P46, REG3A, MS4A15, RP11-1221G12.2, RP5-937E21.8, TSSK1A, GS1-600G8.4, PKD2L2, RP11-346J10.2, TM4SF19, PDXDC1, IGHE, XX-FW81066F1.2, PGBD4P3, GPR146, RP11-204M4.2,
SUGT1P3, RP11-702H23.2, AC025263.3, RP11-746M1.8, RP11-343C2.7, ATXN3L, BMS1P4, RP11-686G8.1, RP11-1223D19.2, UBE2Q2P2, PSPC1P1, HLA-DRB6, RP11-474N8.9, CTXND1, TTC23, C11orf97, RP11-69H7.2, GIMD1, CPLX3, GLUD1P6, OR4N2, AC092835.2, WDR89, PARP4P3, CYP4F2,
LILRA3, RP3-465N24.5, DEFB109B, RP11-508N22.9, RP11-402G3.5, PFN1P3, RP11-497H16.7, VPS11, PPP1R2P1, ENPP7P2, RP11-403I13.4, FAM25BP, SMIM2, RP11-322N21.2, SMAD1, TRDC, OR5H5P, RNF186, FAM25A, AC243587.1, HMGN2P5, ENPP7P3, SFTA2, RP11-586K12.13, PIK3R6,
AC005255.5, CCDC192, RP11-262H14.11, AGAP13P, CYP17A1, KIF28P, PPP3CC, UHRF2P1, CTD-2666L21.1, RP11-50E11.2, LDC1P, BMS1P17, RNF103, RNY4P13, OOSP1, NCBP2L, RP11-192N10.2, ZNF383, RP11-382B18.5, C3orf86P, CLEC20A, OR4A40P, RP11-353N4.5, TRIM26BP, DMAC2L
